# corpus callosum development

Organism: Canis lupus familiaris
Source: Gene Ontology annotations
Aspect: biological process
Evidence codes: IEA electronic annotation

The process whose specific outcome is the progression of the corpus callosum over time, from its formation to the mature structure. The corpus callosum is a thick bundle of nerve fibers comprising a commissural plate connecting the two cerebral hemispheres. It consists of contralateral axon projections that provide communication between the right and left cerebral hemispheres.

Genes annotated directly: involved in, IEA (4):
- EPHB2 (EPH receptor B2)
- EPHB3 (EPH receptor B3)
- RTN4RL1 (reticulon 4 receptor like 1)
- RTN4RL2 (reticulon 4 receptor like 2)

Further genes annotated to more specific terms (2):
- C12orf57
- SZT2 (SZT2 subunit of KICSTOR complex)

Identifier: GO:0022038
Parent terms: is a animal gross anatomical part developmental process; part of telencephalon development
Child terms with annotated genes: corpus callosum morphogenesis (2)
